Organism: Homo sapiens
Source: Probes & Drugs

Targets (6):
- BTK (Bruton tyrosine kinase): covalent
- JAK3 (Janus kinase 3): covalent
- MAP2K4 (mitogen-activated protein kinase kinase 4): covalent
- MAPK1 (mitogen-activated protein kinase 1): covalent
- MELK (maternal embryonic leucine zipper kinase): covalent
- RPS6KA3 (ribosomal protein S6 kinase A3): covalent

Compound: PD224394
